embryonic brain development
Drosophila melanogaster, Gene Ontology annotations

The process occurring during the embryonic phase whose specific outcome is the progression of the brain over time, from its formation to the mature structure.

Identifier: GO:1990403
Parent terms: is a embryonic organ development
Aspect: biological process
Evidence codes: IMP mutant phenotype

Genes annotated directly (1):
- Dfd (Deformed): involved in, IMP PMID:9521896
